Organism: Homo sapiens
Source: KEA3, prePPI library
Content: binding partners predicted by PrePPI

Interacting proteins (490):
STK25 WNT2B PRKACB VDR CDC37 DCLK2 GDF5 CDK13 PCSK6 TGFB2 NR0B1 LEFTY1 ANKK1 RXFP2 HOXA13 BRSK2 ESPN CCND1 TSSK6 FKBP1A DYRK1A ERBB2 DAZL TNK2 CHD7
GNB1L STK24 CDKN2B FUT8 MOK VRK3 PTPRK CSNK2A1 MOS TEX15 HDGFL1 STAT1 CDK5R1 INSR SHH WNK2 CD7 MAGIX DMRT1 LTBP3 MSX1 AJAP1 LYN CELF4 CDK11A
USH1G GDF6 CER1 MAS1 CSNK1E LMTK1 LGR4 YWHAQ NKX2-1 SOX3 SMURF1 PRR30 MAP3K10 JAK3 PLK3 DYRK1B GLRA1 TGFBR1 RND2 TSSK3 BAMBI BBS2 PFKFB1 DHH RPS6KB1
DAPK1 MAPK1 WFIKKN2 HIPK2 LY6G6F BCL2L11 CITED1 TGFB1 TSSK1B YBX3 MAP4K3 MAST4 EPOR PSKH2 SCYL1 KLHL10 LHX9 MAP3K7 NTRK1 STKLD1 KSR1 ARRB2 CDKL1 GDF2 MAP3K19
TAB1 JAG2 EPHB2 HSP90AA1 ESPNL PTEN INHBA FOS EDN2 HPGD FOXH1 BCL2 GATA6 STAT5B NOBOX EPHA4 BMP6 TRIB3 PRKCZ HSPA5 RPS6KA1 HOXD13 PLK1 NTRK3 PTK2B
ASB1 PAK4 PHKG2 MAP3K5 SMAD7 SIRT1 ADRB2 JAK2 YWHAG TTBK1 SLK FKBP4 CCNA1 KDR PNCK YWHAZ RAPGEF3 NEK9 MATK GSK3B BRSK1 MAP3K9 NOS3 CD8A GUCY2D
PKMYT1 GRK2 MAP2K7 SRMS CDK9 ARAF TSSK2 SNCA REN IRS2 GDF10 GDF7 PLS3 PDGFB CDK5R2 BCL9L GLI1 ACVRL1 INHA CYP17A1 CAMK2A SMAD5 EPHB1 SRPK2 IRAK1
SIK1 IRAK2 PLEKHA7 RPS6KL1 TGFBR2 DAPK2 GRK4 ASZ1 WNT4 OTOR MAPK8IP2 ERN2 SOX2 DMPK FGF7 INHBE BMP15 PRKAR1B MUSK MAP3K11 NPM1 SGK3 MAST1 RET SYK
CDKN1C NR5A1 KIT CAMK2D CCNE1 PRKACG FGF6 MAP3K14 APC SQSTM1 PDLIM4 PTPN7 LEMD3 CLK3 INHBB BMP8A ARHGAP23 YBX2 FGFR4 NCOR2 MAPK12 TTBK2 TRIO YWHAE CCNO
STAT5A ACVR1 GATA4 PRKD2 LTBP4 CCNG1 WNK3 MAST2 GDF15 CCND2 WT1 NOTCH1 CTNNB1 CDK11B SOX8 LIMK1 GSK3A CCNA2 CITED2 MSX2 GLI2 ENG PRKCE FGF8 HSD17B3
MAP3K6 PTPN11 DMRT2 PAK1 TBX3 MAP3K1 NPR1 FGF22 GRK5 FKBP1B ROCK1 PTK2 SNRK FSD2 BMP2 TP73 ONECUT2 CCNI EGFR FNDC3A SPTBN1 RPS6KB2 HIPK4 BCL2L1 AKT2
DMRT3 CHEK1 LATS2 CDK18 FGF10 PRDM16 BMP10 BMPR1B KSR2 BMP5 JAK1 SKIL SH2B2 ZAP70 GRK1 JUN GRK7 FES MAPK3 ECSIT ATM PSKH1 DND1 PRKAR2B CDKL2
HSP90AB1 GRB7 PML DMRTB1 STK38 ONECUT1 NECTIN1 CAMKK1 AMH TNK1 YWHAB GRK6 PDGFRA BMX INHBC BMPR2 MINK1 PEG10 ERBB4 ITK TSSK4 PRKCA TP53 SOX9 KALRN
TP63 PHKG1 AURKA HAPLN2 LHX8 OBSCN THBS1 GRB2 DMRTA1 LHB FSHR BRAF COBL BMP8B SIK2 CSNK2A3 PRKCD PIN1 ERBB3 ACVR2A TGFB3 EPHA1 H1-7 NOTCH4 LEFTY2
MAPK15 DDX3X EPHA8 HNF1B MYLK2 BMP4 AR MAPK4 IL17F MAP2K1 PDPK1 CIDEA HTRA1 RXRA EPHA10 NLK UTF1 PTK7 GIPC1 SGK2 HOXB13 CCNB1 MAP3K20 ANKRD7 RBM44
STK4 AKT1 PPP1R27 BOLL ICOSLG SMAD4 DDR2 HCK CAMK2B ABL1 MTOR ROR2 IGSF8 ESR2 MYLK3 PRKD1 MAPKAPK5 GAB4 IZUMO1 FGFR2 MECOM ALK IGF1R MYC BMP7
CREB1 GUCY2F SMAD9 MAP3K3 NRIP1 ABL2 ACVR1B GIPC3 FANCA FRS2 PGR TNIK NCOA3 INSRR HNF1A STK11 GDF9 LHCGR PLK5 ANKRD24 CIT ACVR2B MARK2 ZFYVE9 SMAD6
MAP3K4 PRKACA NHERF4 MAP3K21 AIPL1 FGFR1 BMPR1A IRS1 SRC BARD1 UBE3A ABHD1 CDK14 ASB10 CDC42BPG NKX3-1 CCND3 PAK5 TEX14 CDK2 UBR2 PRKAR2A RPS6KA4 CCNP DAPK3
SOST CCNT1 STAT3 SPEG MAP3K2 FGF4 PRSS3 GSG1L LTK MAPKAPK2 FSHB CELF3 STK32C ROR1 ESR1 PRKAA1 TNNI3K SMAD3 TRIM28 TAF4 MEN1 PDZD7 SKOR2 PRKCQ FOXO3
CAMKK2 CCNL2 NRBP1 NODAL AKAP3 DAND5 NIM1K ASB16 PDCD1 PATZ1 PRKDC CCNF PRKCI AURKC CSNK1D

Kinase: AMHR2 (anti-Mullerian hormone receptor type 2)
